GO0005215 transporter activity
Homo sapiens, miEAA, miRWalk GO mature

microRNAs (136):
hsa-miR-29c-3p, hsa-miR-324-3p, hsa-miR-186-5p, hsa-miR-99a-5p, hsa-miR-744-5p, hsa-miR-223-3p, hsa-miR-23a-3p, hsa-miR-26b-5p, hsa-miR-451a, hsa-miR-92a-3p, hsa-miR-940, hsa-miR-1-3p, hsa-miR-192-5p, hsa-miR-196a-5p, hsa-miR-532-3p, hsa-miR-7-5p, hsa-miR-151a-3p, hsa-miR-330-3p, hsa-miR-93-3p, hsa-miR-197-3p, hsa-let-7b-3p, hsa-miR-124-3p, hsa-miR-18a-3p, hsa-miR-339-3p, hsa-miR-125a-5p,
hsa-miR-425-5p, hsa-miR-151a-5p, hsa-miR-218-5p, hsa-let-7b-5p, hsa-miR-324-5p, hsa-miR-193b-3p, hsa-miR-23b-3p, hsa-miR-652-3p, hsa-miR-30c-2-3p, hsa-miR-335-5p, hsa-miR-30b-5p, hsa-miR-484, hsa-miR-22-3p, hsa-miR-155-5p, hsa-miR-877-5p, hsa-miR-21-5p, hsa-miR-15a-5p, hsa-miR-378a-5p, hsa-miR-25-3p, hsa-miR-96-5p, hsa-miR-339-5p, hsa-miR-17-3p, hsa-miR-149-5p, hsa-miR-106b-5p, hsa-miR-877-3p,
hsa-miR-369-5p, hsa-miR-1229-3p, hsa-miR-98-5p, hsa-miR-125b-2-3p, hsa-miR-138-5p, hsa-miR-615-3p, hsa-miR-342-5p, hsa-miR-345-5p, hsa-miR-1226-5p, hsa-miR-218-1-3p, hsa-miR-340-5p, hsa-miR-10b-5p, hsa-miR-101-3p, hsa-miR-34a-5p, hsa-miR-18a-5p, hsa-let-7e-5p, hsa-miR-423-3p, hsa-miR-532-5p, hsa-let-7c-5p, hsa-miR-92b-3p, hsa-miR-182-5p, hsa-miR-185-5p, hsa-miR-296-5p, hsa-miR-19b-3p, hsa-miR-320a-3p,
hsa-miR-132-3p, hsa-miR-215-5p, hsa-miR-222-3p, hsa-miR-374b-5p, hsa-miR-103a-3p, hsa-miR-16-5p, hsa-miR-30c-5p, hsa-miR-519c-3p, hsa-let-7d-5p, hsa-miR-664a-3p, hsa-miR-1301-3p, hsa-miR-204-5p, hsa-miR-423-5p, hsa-miR-125b-5p, hsa-miR-106b-3p, hsa-miR-181a-5p, hsa-miR-106a-5p, hsa-miR-520h, hsa-miR-24-3p, hsa-miR-375-3p, hsa-miR-320b, hsa-miR-33a-5p, hsa-miR-17-5p, hsa-let-7a-5p, hsa-miR-133b,
hsa-miR-328-3p, hsa-miR-500a-5p, hsa-miR-331-3p, hsa-miR-142-3p, hsa-miR-30e-5p, hsa-miR-9-5p, hsa-miR-1260b, hsa-miR-224-5p, hsa-miR-629-5p, hsa-mir-328, hsa-miR-32-5p, hsa-miR-93-5p, hsa-miR-128-3p, hsa-miR-378a-3p, hsa-miR-769-3p, hsa-miR-629-3p, hsa-miR-30a-5p, hsa-miR-1236-3p, hsa-miR-15b-5p, hsa-miR-31-3p, hsa-miR-326, hsa-miR-20a-5p, hsa-miR-134-5p, hsa-miR-145-5p, hsa-miR-26a-5p,
hsa-miR-148b-3p, hsa-miR-10a-5p, hsa-miR-1271-5p, hsa-let-7f-5p, hsa-miR-30a-3p, hsa-miR-1226-3p, hsa-miR-657, hsa-miR-296-3p, hsa-miR-455-3p, hsa-miR-130b-3p, hsa-miR-214-3p
